Organism: Escherichia coli K-12
Source: iModulonDB, PRECISE 278
Method: independent component analysis of RNA-seq profiles; genes with weights of opposite sign move in opposite directions

Genes (50):
- sdhC (succinate:quinone oxidoreductase, membrane protein SdhC): weight +0.134
- glcC (DNA-binding transcriptional dual regulator GlcC): weight +0.126
- sdhD (succinate:quinone oxidoreductase, membrane protein SdhD): weight +0.125
- yejG (protein YejG): weight +0.119
- yigI (acyl-CoA thioesterase YigI): weight +0.112
- cyoA (cytochrome bo3 subunit 2): weight +0.110
- pdhR (DNA-binding transcriptional dual regulator PdhR): weight +0.100
- lsrG ((4S)-4-hydroxy-5-phosphonooxypentane-2,3-dione isomerase): weight +0.100
- ydcI (DNA-binding transcriptional dual regulator YdcI): weight +0.099
- msrB (methionine sulfoxide reductase B): weight +0.096
- glpD (aerobic glycerol 3-phosphate dehydrogenase): weight +0.095
- dcuC (anaerobic C4-dicarboxylate transporter DcuC): weight -0.094
- ybjM (putative inner membrane protein): weight -0.091
- kgtP (alpha-ketoglutarate:H(+) symporter): weight +0.090
- mhpR (DNA-binding transcriptional activator MhpR): weight +0.087
- ylaC (putative inner membrane protein): weight +0.086
- yqeI (putative transcriptional regulator YqeI): weight -0.086
- sdhA (succinate:quinone oxidoreductase, FAD binding protein): weight +0.085
- glpB (anaerobic glycerol-3-phosphate dehydrogenase subunit B): weight -0.085
- lldP (lactate/glycolate:H(+) symporter LldP): weight +0.084
- dadA (D-amino acid dehydrogenase): weight +0.082
- kefG (glutathione-regulated potassium-efflux system ancillary protein KefG): weight +0.082
- sthA (soluble pyridine nucleotide transhydrogenase): weight +0.082
- cyoB (cytochrome bo3 subunit 1): weight +0.081
- ynaJ (DUF2534 domain-containing protein YnaJ): weight +0.080
- yeaC (DUF1315 domain-containing protein YeaC): weight +0.078
- ndk (nucleoside diphosphate kinase): weight +0.077
- puuD (gamma-glutamyl-gamma-aminobutyrate hydrolase): weight +0.076
- fdoG (formate dehydrogenase O subunit alpha): weight +0.075
- sdhB (succinate:quinone oxidoreductase,): weight +0.073
- bssR (regulator of biofilm formation): weight +0.071
- cyoC (cytochrome bo3 subunit 3): weight +0.070
- trxC (thioredoxin 2): weight +0.069
- ugpA (sn-glycerol 3-phosphate ABC transporter membrane subunit UgpA): weight +0.069
- fixB (putative electron transfer flavoprotein FixB): weight -0.067
- ydgC (GlpM family protein): weight +0.067
- mqo (malate:quinone oxidoreductase): weight +0.067
- borD (prophage lipoprotein BorD): weight +0.066
- yqeJ (protein YqeJ): weight -0.066
- phoH (ATP-binding protein PhoH): weight +0.065
- dadX (alanine racemase 2): weight +0.065
- glpA (anaerobic glycerol-3-phosphate dehydrogenase subunit A): weight -0.064
- ugpB (sn-glycerol 3-phosphate ABC transporter periplasmic binding protein): weight +0.063
- cyoD (cytochrome bo3 subunit 4): weight +0.062
- prpR (DNA-binding transcriptional dual regulator PrpR): weight +0.060
- mntS (small protein MntS): weight +0.060
- gcd (quinoprotein glucose dehydrogenase): weight +0.059
- puuA (glutamate-putrescine ligase): weight +0.059
- astC (succinylornithine transaminase): weight +0.058
- dctA (C4 dicarboxylate/orotate:H(+) symporter): weight +0.058

iModulon: ArcA-1
Regulator: ArcA
Function: Anaerobic response
Category: Energy Metabolism
